Cell type: T cells, Esophagus
Species: Homo sapiens
Database: singleCellBase
Subtypes: Cytotoxic T cells; CD8 CD4 T cells
Papers: scRNA-seq assessment of the Human lung, spleen, and esophagus tissue stability after cold preservation | Immune suppressive landscape in the human esophageal squamous cell carcinoma microenvironment | Immune suppressive landscape in the Human esophageal squamous cell carcinoma microenvironment
Tissue: Esophagus

Markers, PMID 31892341 (3):
- GNLY (granulysin)
- GZMB (granzyme B)
- PRF1 (perforin 1)

Markers, PMID 31892341 (3):
- CD3E (CD3 epsilon subunit of T-cell receptor complex)
- CD4 (CD4 molecule)
- CD8A (CD8 subunit alpha)

Markers, PMID 33293583 (4):
CD2, CD3D, CD3E, CD3G

Markers, PMID 33293583 (4):
LEF1 TCF7 SELL CCR7
